Organism: Candida dubliniensis CD36
Source: Gene Ontology annotations
Aspect: cellular component
Evidence codes: IEA electronic annotation

Genes annotated directly (3):
- CD36_70420 (uncharacterized protein): part of, IEA
- CD36_87750 (uncharacterized protein): part of, IEA
- CD36_03390 (uncharacterized protein): part of, IEA

GO term: TTT Hsp90 cochaperone complex
A Hsp90 cochaperone complex acting as an adapter between Hps90 and its substrates, members of the PIKK kinase family.
Identifier: GO:0110078
Synonyms: Tel2-Tti1-Tti2; TELO2-TTI1-TTI2; Triple T complex; TTT complex
Parent terms: is a protein-containing complex
